mitochondrial electron transport, succinate to ubiquinone (GO:0006121)
Caenorhabditis elegans, WormEnrichr library Coexpression Predicted GO Biological Process 2018

Set type: genes predicted for the term from their co-expression with genes already linked to it

Genes (199):
sqt-2, tnt-2, tin-13, nduf-6, mup-2, cox-6A, lon-8, Y22D7AL.10, tomm-20, pcp-3, rpl-31, manf-1, srf-3, aldo-1, mlc-2, gas-1, mev-1, fitm-2, sqt-1, T02H6.11, prdx-6, mrpl-2, elo-2, eif-6, vha-12,
AC3.5, wah-1, nkb-3, cpr-4, spl-1, ctsa-4.1, tin-9.1, serp-1.1, mlc-1, men-1, gfi-1, aat-6, cyn-3, C18B2.5, etfa-1, kat-1, pbs-2, prdx-2, rps-27A, unc-27, dpy-4, amt-4, rpl-36, tpi-1, gsto-1,
Y54G2A.18, cri-3, vha-1, pfn-2, fkb-2, ddp-1, sec-61.B, ucr-1, psme-3, timm-23, pfn-3, got-2.2, snf-3, alp-1, mab-10, grd-5, atp-5, dpy-13, tfg-1, cpr-5, B0250.5, haao-1, haf-4, mdh-1, pbs-5,
F40A3.3, art-1, hsp-60, asp-8, ctsa-2, dpy-3, swt-7, ndub-3, tomm-40, asg-1, ndus-8, rhr-1, ctsa-3.1, T27E9.2, romo-1, bckd-1B, tni-3, ldp-1, unc-54, T06A4.3, vha-17, Y57E12AL.6, mxl-3, asb-2, nspg-6,
zip-3, rpl-35, nekl-3, cpr-8, dpy-5, C45E5.1, sod-2, cept-1, pept-1, pcp-4, F58F12.1, slc-36.2, meic-1, cox-7C, rpl-9, acl-1, mrps-16, mrps-12, ram-2, umps-1, phb-2, Y82E9BR.3, pbs-6, Y7A5A.1, F09E5.3,
mrps-9, mrpl-16, ndua-7, rpl-26, rol-6, asg-2, ins-4, vha-4, rps-5, ndab-1, R07E4.3, sdhd-1, har-1, mec-5, C14B9.10, phb-1, rpl-34, lev-11, C34C12.8, aqp-7, mrpl-55, mai-2, pas-1, col-128, oatr-1,
mrpl-47, ubc-13, asp-1, nduv-2, hrg-4, haf-9, natb-1, bckd-1A, mrps-7, mdh-2, vha-20, ins-5, W04C9.2, col-48, cox-15, atp-3, sgt-1, daf-22, pyp-1, lon-3, gpd-2, act-5, sucl-2, sod-1, nduf-9,
haf-6, daf-31, dpy-8, hxk-2, act-3, rpl-24, pgk-1, immt-1, F37F2.2, act-1, ech-5, cox-4, mtss-1, mrpl-39, bas-1, F35C8.5, set-27, let-754, got-1.2, Y16B4A.2, pat-4, mppa-1, fum-1, arx-5
